microRNA set: GO0032754 positive regulation of interleukin 5 production
Species: Homo sapiens
Database: miEAA, miRWalk GO mature

microRNAs (9):
- hsa-miR-1-3p
- hsa-miR-125a-5p
- hsa-miR-132-3p
- hsa-miR-138-5p
- hsa-miR-218-5p
- hsa-miR-26b-5p
- hsa-miR-335-5p
- hsa-miR-615-3p
- hsa-miR-92a-3p
